abnormal basisphenoid bone morphology
Mus musculus (genes given as human orthologs), Harmonizome dataset MPO Gene-Phenotype Associations

any structural anomaly of part of the base of the cranium between the basioccipital and the presphenoid, which usually ossifies separately in the embryo or in the young, and becomes a part of the sphenoid in the adult; in many animals it persists as a separate bone between the basioccipital bone and the presphenoidal bone (Mammalian Phenotype Ontology, MP_0000106)

Link: http://www.informatics.jax.org/searches/Phat.cgi?id=MP:0000106
Set type: phenotype
Association: gene-phenotype associations from phenotyping studies of knockout mice
Measurement: association by various assays depending on phenotype

Genes (33):
TBX1, OTX2, GLI2, DLX2, BMP7, PDGFRA, NKX3-2, GLI3, DISP1, DLX6, FGFR2, TMEM107, MN1, EYA1, APAF1, SP3, BMPER, FOXC2, DLX5, PTCH1, PKDCC, RUNX2, ZEB1, MIR140, FOXC1,
EDNRA, CHRD, LTBP1, LTBP3, SKI, CDON, HOXA2, FGFRL1
